Organism: Saccharomyces cerevisiae S288C
Source: Alliance of Genome Resources disease annotations
Evidence codes: IEA electronic annotation

Associated genes (1):
- SCJ1 (Scj1p): implicated via orthology, IEA based on DNAJB11 (Hsa)

Disease: polycystic kidney disease 6
An autosomal dominant polycystic kidney disease characterized by the development of multiple small renal cysts and progression to renal insufficiency or end-stage renal disease (ESRD) most often after the sixth decade that has material basis in heterozygous mutation in the DNAJB11 gene on chromosome 3q27.
Identifier: DOID:0060951
Synonyms: DNAJB11-RELATED CONDITION; PKD6; Polycystic Kidney Disease 6 with or without Polycystic Liver Disease
Parent terms: is a autosomal dominant polycystic kidney disease
